GO term: glutamate-cysteine ligase regulator activity
Species: Schizosaccharomyces pombe
Database: Gene Ontology annotations
Description: Binds to and modulates the activity of glutamate-cysteine ligase.
Identifier: GO:1990609
Parent terms: is a ligase regulator activity
Aspect: molecular function
Evidence codes: IBA biological aspect of ancestor; ISO sequence orthology

Genes annotated directly (1):
- gcs2 (glutamate-cysteine ligase regulatory subunit Gcs2): enables, ISO (has input gcs1); IBA
